microRNA set: negative regulation of ferroptosis (GO:0110076)
Species: Homo sapiens
Database: miEAA, GO Annotations indirect mature

microRNAs (138):
- hsa-miR-1-3p
- hsa-miR-1-5p
- hsa-miR-106a-5p
- hsa-miR-106b-5p
- hsa-miR-122-5p
- hsa-miR-1224-3p
- hsa-miR-124-3p
- hsa-miR-1247-3p
- hsa-miR-1260a
- hsa-miR-1260b
- hsa-miR-1277-5p
- hsa-miR-1279
- hsa-miR-128-3p
- hsa-miR-1281
- hsa-miR-140-3p
- hsa-miR-142-3p
- hsa-miR-148b-3p
- hsa-miR-148b-5p
- hsa-miR-150-5p
- hsa-miR-153-5p
- hsa-miR-155-5p
- hsa-miR-15b-5p
- hsa-miR-16-5p
- hsa-miR-17-5p
- hsa-miR-181a-5p
- hsa-miR-186-3p
- hsa-miR-188-3p
- hsa-miR-190a-3p
- hsa-miR-192-5p
- hsa-miR-1976
- hsa-miR-19a-3p
- hsa-miR-19b-3p
- hsa-miR-20a-5p
- hsa-miR-20b-5p
- hsa-miR-2116-3p
- hsa-miR-214-5p
- hsa-miR-215-5p
- hsa-miR-218-5p
- hsa-miR-223-5p
- hsa-miR-25-3p
- hsa-miR-26b-5p
- hsa-miR-27a-3p
- hsa-miR-302a-3p
- hsa-miR-302b-3p
- hsa-miR-302c-3p
- hsa-miR-302d-3p
- hsa-miR-302e
- hsa-miR-30a-5p
- hsa-miR-3156-3p
- hsa-miR-3163
- hsa-miR-3168
- hsa-miR-3183
- hsa-miR-3185
- hsa-miR-32-5p
- hsa-miR-329-3p
- hsa-miR-340-5p
- hsa-miR-342-3p
- hsa-miR-362-3p
- hsa-miR-363-3p
- hsa-miR-367-3p
- hsa-miR-372-3p
- hsa-miR-373-3p
- hsa-miR-374c-5p
- hsa-miR-377-3p
- hsa-miR-3913-3p
- hsa-miR-3941
- hsa-miR-410-3p
- hsa-miR-4279
- hsa-miR-4282
- hsa-miR-4493
- hsa-miR-4640-3p
- hsa-miR-4713-5p
- hsa-miR-4722-3p
- hsa-miR-4723-3p
- hsa-miR-4731-5p
- hsa-miR-4789-3p
- hsa-miR-4789-5p
- hsa-miR-489-3p
- hsa-miR-498-5p
- hsa-miR-500a-3p
- hsa-miR-5011-5p
- hsa-miR-505-5p
- hsa-miR-5089-5p
- hsa-miR-512-3p
- hsa-miR-5193
- hsa-miR-5197-3p
- hsa-miR-519d-3p
- hsa-miR-520a-3p
- hsa-miR-520b-3p
- hsa-miR-520c-3p
- hsa-miR-520d-3p
- hsa-miR-520e-3p
- hsa-miR-520g-3p
- hsa-miR-520h
- hsa-miR-526b-3p
- hsa-miR-532-3p
- hsa-miR-548az-5p
- hsa-miR-548e-5p
- hsa-miR-548t-5p
- hsa-miR-5571-5p
- hsa-miR-5584-3p
- hsa-miR-5589-3p
- hsa-miR-5589-5p
- hsa-miR-5683
- hsa-miR-574-5p
- hsa-miR-587
- hsa-miR-595
- hsa-miR-603
- hsa-miR-619-5p
- hsa-miR-629-3p
- hsa-miR-6504-3p
- hsa-miR-6506-5p
- hsa-miR-655-3p
- hsa-miR-6727-3p
- hsa-miR-6735-3p
- hsa-miR-6747-3p
- hsa-miR-6757-3p
- hsa-miR-6769b-3p
- hsa-miR-6778-3p
- hsa-miR-6791-3p
- hsa-miR-6800-3p
- hsa-miR-6817-3p
- hsa-miR-6826-5p
- hsa-miR-6829-3p
- hsa-miR-6835-3p
- hsa-miR-6845-3p
- hsa-miR-6867-3p
- hsa-miR-6867-5p
- hsa-miR-6873-3p
- hsa-miR-6874-3p
- hsa-miR-6874-5p
- hsa-miR-7110-3p
- hsa-miR-767-5p
- hsa-miR-8485
- hsa-miR-875-5p
- hsa-miR-92a-3p
- hsa-miR-92b-3p
- hsa-miR-93-5p
